Organism: Rattus norvegicus
Source: Gene Ontology annotations
Aspect: biological process
Evidence codes: IEA electronic annotation; ISO sequence orthology; ISS sequence or structural similarity

Genes annotated directly (5):
- Ctdp1 (CTD phosphatase subunit 1): involved in, IEA; ISO
- Hpn (hepsin): involved in, ISS
- Sp1 (Sp1 transcription factor): involved in, IEA
- Tfap4 (transcription factor AP-4): involved in, IEA
- Zfp639 (zinc finger protein 639): involved in, ISS; IEA

Genes annotated directly: involved in, ISO (8):
- Cdk9 (cyclin-dependent kinase 9)
- Ep300 (EP300 lysine acetyltransferase)
- Smarcb1 (SWI/SNF related BAF chromatin remodeling complex subunit B1)
- Chd1 (chromodomain helicase DNA binding protein 1)
- Snw1 (SNW domain containing 1)
- Ccnt1 (cyclin T1)
- Smarca4 (SWI/SNF related BAF chromatin remodeling complex subunit ATPase 4)
- Taf11 (TATA-box binding protein associated factor 11)

GO term: host-mediated activation of viral transcription
A process in which a host organism initiates, promotes, or enhances the normal execution of viral transcription, the synthesis of either RNA on a template of DNA or DNA on a template of RNA.
Identifier: GO:0043923
Synonyms: positive regulation by host of viral transcription; positive regulation of viral transcription by host
Parent terms: is a host-mediated perturbation of viral transcription; is a host-mediated activation of viral process
